Organism: Aspergillus nidulans FGSC A4
Source: Gene Ontology annotations
Aspect: molecular function
Evidence codes: IEA electronic annotation

Genes annotated directly: enables, IEA (25):
AN5749 ANIA_00030 ANIA_00160 ANIA_01184 ANIA_01428 ANIA_01823 ANIA_01852 ANIA_02779 ANIA_03194 ANIA_03354 ANIA_04603 ANIA_04823 ANIA_06518 ANIA_06721 ANIA_06815 ANIA_07367 ANIA_08418 ANIA_08593 ANIA_08606 ANIA_09327 ANIA_09380 ANIA_10079 ANIA_10309 ANIA_10795 ANIA_10903

Further genes annotated to more specific terms (86):
ANIA_11124 ANIA_09138 ANIA_02998 ANIA_10146 ANIA_11146 cpa-1 ANIA_03972 ANIA_11062 ANIA_00495 ANIA_02325 hisHF ANIA_01271 hdaA ANIA_05492 ANIA_05543 ANIA_11053 ANIA_07733 ANIA_05060 ANIA_02333 ANIA_00797 ANIA_08238 ANIA_10762 ANIA_02494 ANIA_07488 ANIA_00049
ANIA_07669 ANIA_08203 ANIA_10131 ANIA_00662 ANIA_09123 agaA ANIA_00232 ANIA_03054 ANIA_09471 ANIA_01782 ANIA_03764 ANIA_10210 ANIA_08779 ANIA_01197 hosA ANIA_03809 ANIA_03707 ANIA_01583 rpdA ANIA_01054 ANIA_10675 gmdA ANIA_10932 ANIA_05068 ANIA_05652
ANIA_04093 ANIA_03708 ANIA_08169 ANIA_04228 ANIA_06869 ANIA_09080 ANIA_08188 ANIA_02662 ANIA_04464 png1 amdS ANIA_11114 ANIA_00300 riboB ANIA_04125 ANIA_09338 pyrABCN ANIA_07040 ANIA_10452 ANIA_03104 AN9400 ANIA_01418 ANIA_08899 ANIA_08908 ANIA_10981
ANIA_04245 gmdB ANIA_08872 ANIA_06141 ANIA_07920 ANIA_08024 ANIA_03656 ANIA_10672 ANIA_04577 ANIA_07429 aah1

GO term: hydrolase activity, acting on carbon-nitrogen (but not peptide) bonds
Catalysis of the hydrolysis of any carbon-nitrogen bond, C-N, with the exception of peptide bonds.
Identifier: GO:0016810
Parent terms: is a hydrolase activity
Child terms with annotated genes: hydrolase activity, acting on carbon-nitrogen (but not peptide) bonds, in linear amides (52); hydrolase activity, acting on carbon-nitrogen (but not peptide) bonds, in cyclic amides (6); hydrolase activity, acting on carbon-nitrogen (but not peptide) bonds, in linear amidines (7); hydrolase activity, acting on carbon-nitrogen (but not peptide) bonds, in cyclic amidines (20); hydrolase activity, acting on carbon-nitrogen (but not peptide) bonds, in nitriles (2); deaminase activity (23); thiaminase activity (1)
